Organism: Rattus norvegicus
Source: MSigDB C2, Enrichment Map gene sets
Note: members projected from human orthologs

Genes (25):
Akt1 Grin2b Lrp8 Itga3 Arhgef2 Cdk5r1 Cdk5 Map3k11 Cbl Lrpap1 Nck2 Rap1a Pik3r1 Mapk8 Reln Crkl Map2k7 Pafah1b1 Map1b Grin2a Dab1 Vldlr Gsk3b Itgb1 Fyn

Pathway: PID_REELIN_PATHWAY
